# neutral amino acid transport

Organism: Canis lupus familiaris
Source: Gene Ontology annotations
Aspect: biological process
Evidence codes: IBA biological aspect of ancestor; IEA electronic annotation

The directed movement of neutral amino acids, amino acids with no net charge, into, out of or within a cell, or between cells, by means of some agent such as a transporter or pore.

Genes annotated directly: involved in, IEA (14):
SLC1A2, SLC1A3, SLC1A5, SLC1A6, SLC1A7, SLC25A12, SLC38A2, SLC38A4, SLC43A1, SLC6A15, SLC6A18, SLC7A10, SLC7A6, SLC7A9

Genes annotated directly: involved in, IBA; IEA (4):
- SLC6A19 (solute carrier family 6 member 19)
- SLC7A8 (solute carrier family 7 member 8)
- SLC43A2 (solute carrier family 43 member 2)
- SLC7A5 (solute carrier family 7 member 5)

Further genes annotated to more specific terms (28):
SLC1A4 SLC36A2 SFXN3 MFSD12 SLC36A1 SLC3A2 SLC38A5 SLC6A14 SLC6A7 LLGL2 SLC6A17 SLC36A4 SLC38A6 SFXN1 SLC38A3 SLC1A1 SLC3A1 SLC6A20 SLC38A1 SLC38A7 CTNS SLC32A1 SFXN2 SLC6A5 SLC25A38
SLC6A6 SLC38A9 SLC7A11

Identifier: GO:0015804
Parent terms: is a amino acid transport
Child terms with annotated genes: beta-alanine transport (2); asparagine transport (3); L-glutamine transport (8); L-cystine transport (5); glycine transport (12); isoleucine transport (3); L-leucine transport (8); proline transport (9); threonine transport (1); valine transport (3); alanine transport (14); serine transport (6); L-cysteine transport (2)
